pyrimidine ribonucleotide biosynthetic process
Drosophila melanogaster, Gene Ontology annotations

The chemical reactions and pathways resulting in the formation of a pyrimidine ribonucleotide, a compound consisting of nucleoside (a pyrimidine base linked to a ribose sugar) esterified with a phosphate group at either the 3' or 5'-hydroxyl group of the sugar.

Identifier: GO:0009220
Synonyms: pyrimidine ribonucleotide anabolism; pyrimidine ribonucleotide biosynthesis; pyrimidine ribonucleotide formation; pyrimidine ribonucleotide synthesis
Parent terms: is a pyrimidine nucleotide biosynthetic process; is a pyrimidine ribonucleotide metabolic process; is a ribonucleotide biosynthetic process
Child terms with annotated genes: UMP biosynthetic process (8); UDP biosynthetic process (2); UTP biosynthetic process (3); CTP biosynthetic process (7); CMP biosynthetic process (2); pyrimidine ribonucleotide salvage (3); CDP biosynthetic process (2)
Aspect: biological process
Evidence codes: IBA biological aspect of ancestor

Genes annotated directly (1):
- Dhod (Dihydroorotate dehydrogenase): involved in, IBA

Further genes annotated to more specific terms (14):
Ack, awd, CG3788, CG9541, Cmpk, Ctps, dnk, l(2)k01209, nmdyn-D6, nmdyn-D7, r, r-l, su(r), Uck
